# estrogen 16-alpha-hydroxylase activity

Organism: Homo sapiens
Source: Harmonizome dataset GO Molecular Function Annotations 2025
Set type: molecular function
Association: gene-molecular function associations from curated gene annotations
Measurement: association by literature curation

Genes (8):
CYP3A5, CYP3A4, CYP1B1, CYP3A7-CYP3A51P, CYP1A1, CYP2C8, CYP1A2, CYP3A43

Link: http://amigo.geneontology.org/amigo/term/GO:0101020
